GO term: DNA replication factor A complex
Species: Dictyostelium discoideum
Database: Gene Ontology annotations
Description: A conserved heterotrimeric complex that binds nonspecifically to single-stranded DNA and is required for multiple processes in eukaryotic DNA metabolism, including DNA replication, DNA repair, and recombination. In all eukaryotic organisms examined the complex is composed of subunits of approximately 70, 30, and 14 kDa.
Identifier: GO:0005662
Synonyms: replication protein A; RPA
Parent terms: is a nuclear protein-containing complex; part of nuclear replisome
Aspect: cellular component
Evidence codes: IBA biological aspect of ancestor

Genes annotated directly (1):
- rfa1 (OB fold-containing protein, nucleic acid binding): part of, IBA
